Organism: Homo sapiens
Source: Gene Ontology annotations
Aspect: biological process
Evidence codes: IEA electronic annotation

Genes annotated directly (1):
- TRIM58 (tripartite motif containing 58): involved in, IEA

GO term: positive regulation of erythrocyte enucleation
Any process that increases the frequency, rate or extent of erythrocyte enucleation.
Identifier: GO:0061931
Parent terms: is a positive regulation of cellular component organization; is a regulation of erythrocyte enucleation
Regulates: positively regulates erythrocyte enucleation
